Organism: Candida albicans SC5314
Source: Gene Ontology annotations
Aspect: biological process
Evidence codes: IBA biological aspect of ancestor

Genes annotated directly (1):
- CAALFM_C209610WA (NAD+ transporter): involved in, IBA

GO term: NAD transmembrane transport
The process in which a nicotinamide adenine dinucleotide is transported across a membrane; transport may be of either the oxidized form, NAD, or the reduced form, NADH.
Identifier: GO:0035352
Synonyms: NAD membrane transport
Parent terms: is a NAD transport; is a purine-containing compound transmembrane transport; is a nucleotide transmembrane transport
